exanthem
Homo sapiens, Harmonizome dataset DISEASES Text-mining Gene-Disease Association Evidence Scores

Set type: disease
Association: gene-disease associations from automated text-mining of biomedical literature
Measurement: association by text-mining

Genes (299):
EGFR CD4 IL1RN CD79A KRAS HRAS NLRP3 CRP NRAS TNFRSF1B GOT1 GOT2 ERBB2 FTL FTH1 MTOR HSPG2 IL2 CDAN1 TNFRSF1A PPP2R3B MEFV ACE IKBKG MGP
MVK ALB TNF ALPG ALPP ALPL PRF1 PRTN3 BTD HLA-C F2 IFNA1 AFF2 CTLA4 RECQL4 CYP3A4 DCXR HLCS GZMB SH2D3C SLC6A19 CCL27 CSF3 GCG CSF2
PIK3C2A TYMS ZHX2 DHFR NOD2 NCAM1 IL1B PRPF18 IL6 HLA-A DDI1 IL2RA CD68 PSMB8 PTEN VEGFA MAMDC4 WDR13 GGT1 ASRGL1 ADA2 F3 ATP12A ATP4A RET
ITPA PALM PPIG FBN2 IKZF3 E2F6 KLK3 DPEP1 WASHC4 MORC3 AKT1 IL3 TFEC SRC ERBB4 DARS1 CYP2C9 TIA1 GOSR2 SUMO4 PER1 IL36R KNG1 LIG3 S100A7A
MPO NFAM1 RALA FLT3 APOH ARSI EXTL3 IVD CABIN1 TRIM21 FCGR2A SLC45A2 E2F5 C3 TTK FGF7 KDR USB1 LCA10 ERBB3 NLRP11 NFYC LYZ CAMP CARD17P
BOC IGLV3-19 NAT2 UNC13D SRY CD52 JPT1 RBM25 PTGS2 RCC2 GART CD34 SRCIN1 EIF2AK3 HARS1 KCTD5 RPL6 CYP2C19 NLRP9 PIK3CA L3MBTL1 CD5 ICAM1 TPMT INS
TTC3 TOP1 MS4A2 PKP1 PIN1 CERS5 F8 DLL1 DAND5 DNASE1 PDGFRB SMARCAD1 HLA-B RPS8 DHODH KAT8 ERVFRD-1 ADAT3 LIN37 PLA2G1B AADACL3 IFNL3 HLA-DRB1 CD46 NLRC4
IFNB1 ITM2B FIP1L1 CFD SEZ6L2 TGDS DES ADA CTSA LMBRD1 SLAMF1 CYGB NECTIN4 IFNA2 H4C2 H4C6 H4C15 H4C1 H4C5 H4C4 H4C3 H4C11 H4C9 H4C12 H4C8
H4C14 CYP2C8 H4C13 H4C16 CCT3 AP1AR E2F4 ISYNA1 RFXANK DOCK8 CYP2D7 KRT38 DNAJA1 ESR1 CFP STAT3 CCR6 AHSG CYP2D6 TNIP1 IFNGR1 CXCL8 MLN IL21 CD19
IFNG DCLRE1C ATAD3A IL22RA2 HLA-E PDGFRA SLC6A20 CCHCR1 FCGR3B HBA2 HLA-DQB1 SLC15A4 LDHA TLR9 ERVW-1 CCL20 KTN1 ARAP2 SAA1 GPNMB GCNA RNF112 SAA2 DHX15 IL10
PRDM16 MANEAL TOB1 RASGRP3 REN FOXP3 IL31 ECHS1 PER3 PMEL OR10T2 CCL17 PVALB CCNE1 MMP9 IRX2 OLFML3 CD33 IL4 IFIH1 CXCR3 CALCA SLC38A4 SNRNP70 NOP56
KIR2DL4 IL18 PHB2 MAPK1 PXT1 ECI1 E2F8 TREX1 C1S DPT RNASE2 LGALS4 GTSE1 CA9 MUC21 RNF25 HTN3 CCR7 CD27 SCARB2 CD36 SCARB1 GFAP B3GAT1
